congestive heart failure
Homo sapiens, DISEASES (Jensen lab), knowledge channel; confidence from 1 to 5

A heart disease that is characterized by any structural or functional cardiac disorder that impairs the ability of the heart to fill with or pump a sufficient amount of blood throughout the body.

Identifier: DOID:6000
Synonyms: Cardiac Failure; CHF; congestive cardiac failure; congestive heart disease; Heart Decompensation; Heart Failure
Parent terms: is a heart disease
Child terms with annotated genes: Cor pulmonale (10)

Genes annotated directly: confidence 5, MedlinePlus (10):
CAV1 BMPR1B ENG EIF2AK4 CBLN2 ACVRL1 SMAD9 KCNA5 BMPR2 KCNK3
